Set: granular kidney
Species: Mus musculus (genes given as human orthologs)
Database: Harmonizome dataset MPO Gene-Phenotype Associations
Description: a kidney in which fairly uniform, diffusely and evenly situated foci of scarring of the interstitial tissue of the cortex (and sometimes scarring of glomeruli), and the associated slight degree of bulging of groups of dilated tubules, leads to the development of a minutely bosselated surface; such kidneys are seen in arteriolar nephrosclerosis or chronic glomerulonephritis (Mammalian Phenotype Ontology, MP_0011534)
Link: http://www.informatics.jax.org/searches/Phat.cgi?id=MP:0011534
Set type: phenotype
Association: gene-phenotype associations from phenotyping studies of knockout mice
Measurement: association by various assays depending on phenotype

Genes (7):
- TNS1 (tensin 1)
- REN (renin)
- PDSS2 (decaprenyl diphosphate synthase subunit 2)
- LRRK2 (leucine rich repeat kinase 2)
- COL4A3 (collagen type IV alpha 3 chain)
- PTGS2 (prostaglandin-endoperoxide synthase 2)
- CD151 (CD151 molecule (Raph blood group))
